Organism: Homo sapiens
Source: miEAA, NPInter mature

microRNAs (29):
hsa-miR-30d-3p hsa-miR-330-3p hsa-miR-935 hsa-miR-205-3p hsa-miR-9-3p hsa-miR-556-3p hsa-miR-142-3p hsa-miR-25-3p hsa-miR-4282 hsa-miR-515-3p hsa-miR-539-5p hsa-miR-411-3p hsa-miR-4325 hsa-miR-340-3p hsa-miR-409-3p hsa-miR-1246 hsa-miR-380-3p hsa-miR-518c-3p hsa-miR-2115-3p hsa-miR-590-3p hsa-miR-379-3p hsa-miR-363-3p hsa-miR-3126-3p hsa-miR-30a-3p hsa-miR-323a-3p
hsa-miR-885-3p hsa-miR-92a-1-5p hsa-miR-378c hsa-miR-30e-3p

microRNA set: ARMC1
